Signature: Lung_Baras09_50genes_SCCvsBSM
Species: Homo sapiens
Database: GeneSigDB
Description: Supplementary Table 2. 50 probe sets reporting the greatest increase in SCC vs. BSM samples
Tissue: Lung
Study organism: Human
Platform: affy_U133Plus2
Source paper: PMID 19525979, SuppTable21

Genes (44):
- AGRN (agrin)
- ALCAM (activated leukocyte cell adhesion molecule)
- APMAP (adipocyte plasma membrane associated protein)
- APOL1 (apolipoprotein L1)
- APP (amyloid beta precursor protein)
- ATP13A3 (ATPase 13A3)
- BASP1 (brain abundant membrane attached signal protein 1)
- BGN (biglycan)
- CBLB (Cbl proto-oncogene B)
- CDK1 (cyclin dependent kinase 1)
- DAZAP2 (DAZ associated protein 2)
- DSG2 (desmoglein 2)
- DUSP6 (dual specificity phosphatase 6)
- ENO2 (enolase 2)
- EPCAM (epithelial cell adhesion molecule)
- FNDC3B (fibronectin type III domain containing 3B)
- HMGB3 (high mobility group box 3)
- IGF2BP2 (insulin like growth factor 2 mRNA binding protein 2)
- IGFBP3 (insulin like growth factor binding protein 3)
- ITGA6 (integrin subunit alpha 6)
- LAPTM4B (lysosomal protein transmembrane 4 beta)
- MARCKSL1 (MARCKS like 1)
- MCM2 (minichromosome maintenance complex component 2)
- MET (MET proto-oncogene, receptor tyrosine kinase)
- MFAP2 (microfibril associated protein 2)
- MLF1 (myeloid leukemia factor 1)
- MSN (moesin)
- MTHFD2 (methylenetetrahydrofolate dehydrogenase (NADP+ dependent) 2, methenyltetrahydrofolate cyclohydrolase)
- MYO10 (myosin X)
- ODC1 (ornithine decarboxylase 1)
- PFN2 (profilin 2)
- PLXNA1 (plexin A1)
- PML (PML nuclear body scaffold)
- PTPRK (protein tyrosine phosphatase receptor type K)
- SERPINH1 (serpin family H member 1)
- SLC6A8 (solute carrier family 6 member 8)
- SOX4 (SRY-box transcription factor 4)
- TFRC (transferrin receptor)
- TGFBI (transforming growth factor beta induced)
- TRIO (trio Rho guanine nucleotide exchange factor)
- U2SURP (U2 snRNP associated SURP domain containing)
- UCP2 (uncoupling protein 2)
- VCAN (versican)
- VOPP1 (VOPP1 WW domain binding protein)
